Organism: Homo sapiens
Source: Gene Ontology annotations
Aspect: biological process
Evidence codes: IBA biological aspect of ancestor; IDA direct assay; IEA electronic annotation; IMP mutant phenotype; ISS sequence or structural similarity

Genes annotated directly (21):
- CACTIN (cactin, spliceosome C complex subunit): involved in, IMP PMID:20829348
- CNOT7 (CCR4-NOT transcription complex subunit 7): involved in, IMP PMID:23386060
- DCST1 (DC-STAMP domain containing 1): involved in, IMP PMID:27782195
- EIF4E2 (eukaryotic translation initiation factor 4E family member 2): involved in, IDA PMID:35878012
- GIGYF2 (GRB10 interacting GYF protein 2): involved in, IDA PMID:35878012
- ISG15 (ISG15 ubiquitin like modifier): involved in, IMP (part of response to virus) PMID:28724761
- METTL3 (methyltransferase 3, N6-adenosine-methyltransferase complex catalytic subunit): involved in, IMP PMID:30559377
- MIR21 (microRNA 21): involved in, IDA PMID:23633945
- MMP12 (matrix metallopeptidase 12): involved in, IEA
- MUL1 (mitochondrial E3 ubiquitin protein ligase 1): involved in, IMP PMID:23399697
- NLRC5 (NLR family CARD domain containing 5): involved in, IDA PMID:20434986; IBA; IEA
- OAS1 (2'-5'-oligoadenylate synthetase 1): involved in, IMP (occurs in macrophage; part of defense response to virus; part of toll-like receptor 3 signaling pathway; occurs in macrophage; part of defense response to virus) PMID:30078389
- OAS3 (2'-5'-oligoadenylate synthetase 3): involved in, IMP (occurs in macrophage; part of defense response to virus; part of MDA-5 signaling pathway; occurs in macrophage; part of defense response to virus) PMID:30078389
- PTPN2 (protein tyrosine phosphatase non-receptor type 2): involved in, IMP PMID:11909529
- SAMHD1 (SAM and HD domain containing deoxynucleoside triphosphate triphosphohydrolase 1): involved in, IDA PMID:29670289; IEA
- SMIM30 (small integral membrane protein 30): involved in, IMP PMID:37656786; IBA
- STAT2 (signal transducer and activator of transcription 2): involved in, IMP PMID:28165510; IEA
- TTLL12 (tubulin tyrosine ligase like 12): involved in, IMP PMID:28011935
- USP18 (ubiquitin specific peptidase 18): involved in, IDA PMID:28165510
- YTHDF2 (YTH N6-methyladenosine RNA binding protein F2): involved in, IMP PMID:30559377
- YTHDF3 (YTH N6-methyladenosine RNA binding protein F3): involved in, ISS; IEA

GO term: negative regulation of type I interferon-mediated signaling pathway
Any process that decreases the rate, frequency or extent of a type I interferon-mediated signaling pathway.
Identifier: GO:0060339
Synonyms: negative regulation of type I interferon-mediated signalling pathway
Parent terms: is a negative regulation of cytokine-mediated signaling pathway; is a negative regulation of innate immune response; is a regulation of type I interferon-mediated signaling pathway
Regulates: negatively regulates type I interferon-mediated signaling pathway
